Organism: Homo sapiens
Source: Enrichr library Rummagene transcription factors
Set type: gene sets mined from supplementary tables of open-access papers
Resource: https://rummagene.com/

Genes (41):
- AK2 (adenylate kinase 2)
- ASH1L (ASH1 like histone lysine methyltransferase)
- BCKDHB (branched chain keto acid dehydrogenase E1 subunit beta)
- BMP2K (BMP2 inducible kinase)
- BUB1 (BUB1 mitotic checkpoint serine/threonine kinase)
- CCNA2 (cyclin A2)
- CCNE2 (cyclin E2)
- CDC50A (cell division cycle 50 P4-ATPase accessory subunit A)
- CNOT9 (CCR4-NOT transcription complex subunit 9)
- COPB1 (coat protein complex I subunit beta 1)
- DDX18 (DEAD-box helicase 18)
- DDX24 (DEAD-box helicase 24)
- DDX6 (DEAD-box helicase 6)
- DNAJA2 (DnaJ heat shock protein family (Hsp40) member A2)
- EIF2A (eukaryotic translation initiation factor 2A)
- GCSH (glycine cleavage system protein H)
- GFPT1 (glutamine--fructose-6-phosphate transaminase 1)
- HCCS (holocytochrome c synthase)
- HDAC3 (histone deacetylase 3)
- HSPA13 (heat shock protein family A (Hsp70) member 13)
- ITSN2 (intersectin 2)
- MSH3 (mutS homolog 3)
- MYB (MYB proto-oncogene, transcription factor)
- NIP7 (nucleolar pre-rRNA processing protein NIP7)
- PA2G4 (proliferation-associated 2G4)
- PCNA (proliferating cell nuclear antigen)
- PIGM (phosphatidylinositol glycan anchor biosynthesis class M)
- PLS3 (plastin 3)
- PMPCB (peptidase, mitochondrial processing subunit beta)
- POLR1B (RNA polymerase I subunit B)
- RANBP2 (RAN binding protein 2)
- RHOA (ras homolog family member A)
- RPL21 (ribosomal protein L21)
- SETD2 (SET domain containing 2, histone lysine methyltransferase)
- SPAST (spastin)
- SYNJ1 (synaptojanin 1)
- TIMM8A (translocase of inner mitochondrial membrane 8A)
- TXNL1 (thioredoxin like 1)
- VAMP4 (vesicle associated membrane protein 4)
- XPOT (exportin for tRNA)
- YME1L1 (YME1 like 1 ATPase)

Set: PMC4911911-supp 055871.116 Supplemental Table S5.xlsx-tab2 FBF And Yeast PUF shared-Human Ortholog Ensembl IDs NME2
Study: PMC4911911
